Organism: Homo sapiens
Source: ChEA3, ARCHS4 co-expression library
Content: the 300 genes whose expression follows the factor's most closely across public RNA-seq samples

Co-expressed genes (300):
RPS6KA6, RRN3P3, MAST4, SPATA4, SHOX, GABBR2, MTND4P24, ZNF688, TTC39B, NEUROD2, BTBD7P1, MARVELD2, SV2B, SLITRK5, RAB12, CREG2, TMEM106B, MTURN, CAMK2A, RAPGEF4, GFOD1, TTC7B, RBFOX3, AFMID, GDPGP1,
FAM184B, PCDHB1, CAMK2B, FBXL17, PRRG3, HEPACAM, KCNA2, KCNB1, DPP6, GPM6A, SCN2B, RBFOX1, AK5, NAPB, LRTM1, MTHFD2P1, CACNA1D, PLA2G12A, RHD, GNB5, ZNF26, TMOD2, CALM1, PPP2R2C, GRIN2A,
NRGN, HNRNPA1P54, CNKSR2, TUBA8, BCDIN3D, RAB6B, MAP1A, KIAA0513, PHF24, CHN1, SYN2, SLITRK4, RPSAP48, NEK8, WHAMMP2, RPH3A, KCNJ3, MFAP3L, KCNJ9, PTGR3, BEND2, KALRN, LIPH, WHAMMP3, DLGAP1,
CNNM2, FAXDC2, SLC12A5, DDX11L9, SH3BGRL2, SEPTIN5, ARHGEF9, KIF5A, CACNA1A, SLC17A7, RBM22P2, PRKAR1B, DIRAS2, CABP5, HNRNPA1P40, ZNF365, DNM1, IDS, FRMPD4, SCN1B, VN1R67P, GRIN2B, MOGAT3, SLC25A45, ZNF320,
PEX5L, PDGFA, PACSIN1, ZNF483, GUCY1B1, OR5T1, ATRNL1, PPBPP2, NEGR1, NOG, LMOD3, PCSK6, FRRS1L, HPCAL4, PAQR7, SCN2A, ANK2, RILPL1, CXCR2P1, MAP3K7CL, TNFSF13B, CADM2, VAMP2, SYP, MYT1L,
FAM124A, MMD, ANKS1B, LY6G6F, GP6, SCGB1C2, EEF1A1, SEC14L5, ACSL6, SCLY, PGBD5, PDZD7, KCNT1, CAVIN2, RIMS2, TAAR9, DDX11L10, RGS18, DOC2A, OLFM1, TREML1, CAMK2N1, RUNDC3A, NAT8B, TMEM40,
KCNJ2, ELOVL7, PNMA8B, RGS6, TPPP, ATP2B2, CAMTA1, VSNL1, DENND2C, NIFKP4, SYN1, KIAA1549L, REPS2, LPIN3, DNAJC6, UNC13A, ENKUR, DLG2, CPNE5, CD226, DCUN1D3, AVPR1A, UNC13C, PLCB1, NGEF,
PRKCB, SULT4A1, APOOL, PRKAR2B, TUBB1, PLA2G4C, EXOGP1, CNTLN, GRM5, FAIM2, SCGB1C1, GSTA6P, DNM3, RNF11, IGKV6D-41, SLC60A2P1, PRRT2, SLC60A1, LONRF2, STX1B, SLC35A3, ATP9A, GRIN1, CA11, SLC6A17,
CMTM5, ZNG1C, TTLL7, BSN, KSR2, PSD3, LRTOMT, CFAP161, PHYHIP, ZNG1E, CEP43, ZNF333, IRF2BPL, SHC3, HNRNPC, PTCRA, LYNX1, ZBTB8B, AQP10, ATP2B3, ARHGAP32, DDN, DDX11L2, PTGIR, RPL29,
CLEC1B, SNAP91, DOCK3, DDX11L1, ACRBP, MCF2L2, RIMS3, PPARA, CCDC175, NTNG1, MRTFB, SMIM5, GRAP2, ZNF716, SNAP25, NEDD4L, MAPK8IP2, GP9, MIXL1, GNAO1, MCUR1, PTP4A2P2, KIF28P, LYPD4, ADCY1,
HS3ST1, SNCB, ATAD3C, METTL21EP, SNPH, RAD52, PCNX2, TUBB, SEZ6, CACNG3, ERCC4, CPLX2, SVOP, SUZ12P1, ALOX12, CDKL1, GFI1B, JPH3, SELP, PF4V1, KCNG4, NAP1L2, MIR1199, PREPL, USP8,
PDE11A, SLC4A10, SLC24A3, UBXN11, MLH3, DMAC2L, GABRA4, SPX, SYT1, CD47, LRRC57, HMGN1P14, CALM3, CLCN4, FAM131A, ACTG1, HTATSF1P1, B3GAT1, KCNC2, GP1BA, TRIM72, SLC24A2, TRIM41, STXBP1, CCDC92

Transcription factor: THRB (thyroid hormone receptor beta)
